PFOCR Pathway Figure Associations 2024
Organism: Homo sapiens
Source: Harmonizome
Sets of genes/proteins extracted from pathway figures in research publications using optical character recognition, updated for 2024

## PMC3205852__F10
Schematic illustrating the potential role of integrin B3 (ITGB3) in ROS-induced migration and invasion of colorectal cancer cells (Pathway Figure Optical Character Recognition, )
Genes: GRB2, SOD1, SRC, STMN1

## PMC3089033__F8
Diagram of the proposed cell survival signaling pathway in ER+ breast cancer cells with PI3KCA mutations and low phosphorylated Akt (Pathway Figure Optical Character Recognition, )
Genes: BAD, FLII, FOXO3, PDK1, SGK3

## PMC3223033__F6
Schematic illustration of the main metabolic pathways based on the proteins identified in the citrus pulp chromoplasts (Pathway Figure Optical Character Recognition, )
Genes: F10, F2, F9

## PMC2984459__F1
Schematic overview of Toll-like receptor (TLR)4 signaling pathway (Pathway Figure Optical Character Recognition, )
Genes: CD14, LBP, MYD88, STAT1, TLR4, TRAF6

## PMC3060875__F3
Acute Endotoxin-Induced Thymic Atrophy Is Characterized By Intrathymic Inflammatory and Wound Healing Responses (Pathway Figure Optical Character Recognition, )
Genes: CCL20, CCL7, FOS, JUN, SP1

## PMC2858440__F5
Four flux sensors of the in silico cell (Pathway Figure Optical Character Recognition, )
Genes: CRAT, CRP, FAP, IGH, PTS

## PMC3229968__F1
Deciphering the role of Nuclear FactorKB in cellular senescence (Pathway Figure Optical Character Recognition, )
Genes: LTB, RELA, RELB, TAB1

## PMC2975924__F3
Eph/ephrin signaling regulates intestinal cell positioning and proliferation (Pathway Figure Optical Character Recognition, )
Genes: DAAM1, DVL2, EFNB1, PI3

## PMC2875112__F1a
Targeting Multiple Kinase Pathways. A Change In Paradigm (Pathway Figure Optical Character Recognition, )
Genes: BAD, GSK3B, MDM2, PTEN

## PMC2807379__F4
Nephronophthisis: Disease Mechanisms of a Ciliopathy (Pathway Figure Optical Character Recognition, )
Genes: IFT80, NPHP1, NPHP3, NPHP4, PACS1, SHH

## PMC2900152__F9
Proposed DAP12 signaling pathway in macrophages and osteoclasts (Pathway Figure Optical Character Recognition, )
Genes: GRB2, SYK, TREM2, VAV3

## PMC3078022__F1
Tumor heterogeneity and strategies to overcome kinase inhibitor resistance in cancer: Lessons from melanoma (Pathway Figure Optical Character Recognition, )
Genes: ARAF, BRAF, BRAP

## PMC3216974__F7
S6K1 and 4E-BP1 Are Independent Regulated and Control Cellular Growth in Bladder Cancer (Pathway Figure Optical Character Recognition, )
Genes: PDK1, PIR, PTEN, RHEB, TSC1, TSC2

## PMC2964899__F6
Scheme showing the signaling elements and frequent deregulations in the Hh signaling network and potential cross-talk with the EGFR signaling pathway involved in the malignant behavior of cancer cells (Pathway Figure Optical Character Recognition, )
Genes: BRAP, HHIP, HP, SHH, SMO

## PMC2910015__F4
General view of the species-specific regulation of histone homeostasis (Pathway Figure Optical Character Recognition, )
Genes: CDK1, NPAT, SLBP, TOM1

## PMC3202302__F1
Signaling by the TNFR superfamily in B-cell biology and disease (Pathway Figure Optical Character Recognition, )
Genes: CD40, GC, NFKB1, TRAF2

## PMC2938013__F9
Dixdc1 is a critical regulator of DISC1 and embryonic cortical development (Pathway Figure Optical Character Recognition, )
Genes: CDK5, CTNNB1, DISC1, DIXDC1, GSK3B, NDEL1

## PMC2926749__F4
Proposed model for MALT1 function in NFKB activation (Pathway Figure Optical Character Recognition, )
Genes: BCL10, BCR, MALT1, TRAF6

## PMC2897923__F3
Striking the Target in Wnt-y Conditions: Intervening in Wnt Signaling During Cancer Progression (Pathway Figure Optical Character Recognition, )
Genes: CD44, KISS1, ROR2, STAT3, WNT5A

## PMC3057180__F2
Exploiting synthetic lethal interactions for the treatment of human cancer (Pathway Figure Optical Character Recognition, )
Genes: ATM, ATR, GIP

## PMC11063913__F4
Regulatory mechanisms of SOX9 in sex differentiation (Pathway Figure Optical Character Recognition, )
Genes: FGF9, SOX9, SRY

## PMC2775888__F2
Cellular mechanisms by which flavonoids and their metabolites protect against neuroinflammation and neuronal injury induced by 5-S-Cys-DA, DHBT-1 and related ROS (Pathway Figure Optical Character Recognition, )
Genes: BAD, IFNG, STAT1

## PMC2909319__F9
Model: a Src-Tks5-Nck signalling pathway in invadopodia (Pathway Figure Optical Character Recognition, )
Genes: GRB2, PI3, SRC

## PMC3167192__F1
Molecular basics of tumor angiogenesis (Pathway Figure Optical Character Recognition, )
Genes: EPHB4, EPO, NOS2, PDGFB

## PMC3128904__F2
NOD-like receptor (NLR) family and inflammasome (Pathway Figure Optical Character Recognition, )
Genes: CARD9, MKKS, NOD1, NOD2

## PMC2905316__F2
Involvement of the Notch signaling pathway during endocrine cell differentiation (Pathway Figure Optical Character Recognition, )
Genes: HES1, MMD, NEUROD1

## PMC3221684__F8
Insulin Receptor-Mediated Signaling via Phospholipase CG Regulates Growth and Differentiation in Drosophila (Pathway Figure Optical Character Recognition, )
Genes: EGFR, RHO, SHE, STAR

## PMC3134325__F1
Action of ErbB receptor (Pathway Figure Optical Character Recognition, )
Genes: EGF, GRB2, TGFA

## PMC3062540__F7
IL1B Induced Smad 7 Negatively Regulates Gastrin Expression. (Pathway Figure Optical Character Recognition, )
Genes: SMAD2, SMAD3, SMAD7

## PMC3143902__F1
Inhibition of myostatin (MSTN) and activin signalling by the soluble activin type IIB receptor (ActRIB) (Pathway Figure Optical Character Recognition, )
Genes: ALK, SMAD2, SMAD3

